Organism: Caenorhabditis elegans
Source: Gene Ontology annotations
Aspect: molecular function
Evidence codes: IBA biological aspect of ancestor; IEA electronic annotation

Genes annotated directly (1):
- Y48C3A.18: enables, IEA; IBA

GO term: L-threonylcarbamoyladenylate synthase activity
Catalysis of the reaction: L-threonine + hydrogencarbonate + ATP = L-threonylcarbamoyladenylate + diphosphate + H2O.
Identifier: GO:0061710
Parent terms: is a nucleotidyltransferase activity
